Organism: Homo sapiens
Source: DSigDB
Evidence: PubChem bioassay activity

Targets (1):
- AHR (aryl hydrocarbon receptor)

Compound: 2-Phenylindole
